Organism: Homo sapiens
Source: DisGeNET, all sources
Class: Neoplastic Process

Score 0.3 or more (1):
- FLT3 (fms related receptor tyrosine kinase 3)

Score below 0.1, mostly text-mined (32):
RUNX1, MPO, CD34, ETV6, FANCB, FAS, BCL2, CD19, DNMT3A, EZH2, FGFR1, IL3RA, KMT2A, MME, MN1, NTRK3, ABCB1, PRKCH, RET, TP53, ELL, NCR2, NCR1, ZMYND11, KLRK1,
AMACR, BCL11A, PHF6, SIRPA, NCR3, MIR223, KLRC4-KLRK1

Disease: Acute myeloid leukemia, minimal differentiation
UMLS: C0522631
